Transcription factor: TBX20 (T-box transcription factor 20)
Species: Homo sapiens
Database: ChEA3 tissue library, other lower GI
Content: genes co-expressed with the factor in samples of this tissue

Co-expressed genes (300):
LRRN4, FLG, GJA8, HOXC13, MAGEC2, CTD-2127O16.2, IGFL1, CRIPTOP7, MAGEC1, TRIM49C, LEUTX, RP11-432M8.17, TRIM49, SUMO2P1, CDH6, CLDN16, PRAMEF2, SSX1, TRIM53AP, RP11-432M8.11, MRPL45P1, KRT75, TRIM49D1, OR2T3, CT47A7,
WFDC9, MRGPRX1, TRIM53BP, KRT6A, SOSTDC1, TRIM43, FOXR2, RP11-688H10.1, AC009237.17, AC009238.7, RP11-554D14.4, CTC-459F4.7, TRIM53CP, IGFL1P1, RP1-253B10.1, MARK2P5, TRBV7-4, EYA4, PRAMEF27, PRAMEF5, TRBV5-7, RP4-789D17.4, SPOCK2, AC093698.4, RP11-548K12.4,
RP11-529A4.4, CTC-432M15.3, MAGEA11, RP11-366M4.19, PRAMEF34P, RP11-554D14.3, SSX2, RP11-322L17.1, SOD2P1, TRIM51BP, MAGEA12, LONRF2P1, AC002075.3, OR13K1P, TRBV5-8, BCRP9, RP11-321E2.8, MRPL49P2, AP000705.6, OR2T2, RP4-775C13.3, AC005758.1, CARS1P2, MYL7, RP11-415I12.2,
PDSS1P2, AC009237.16, RP11-811I15.1, MBD3L2, GTF3AP2, RP11-447G11.1, FKBP1AP2, GYG1P2, RP11-432M8.9, TAF9P3, RP11-807H22.6, UPK3B, AMBN, RP11-134E15.1, PRAMEF12, TRBV5-4, HMGN1P17, UBTFL3, H2AC9P, RP11-698E18.1, ABLIM1, SBK2, H2BW1, AC254944.1, KRTAP19-7,
PRPF19P1, RARRES2P8, RP11-478L17.1, SSU72L1, RP11-25D10.2, RP11-548B3.3, RP11-321E2.13, OR2T11, MTND2P23, OR7E19P, MBD3L3, SSU72L4, KLK5, WNT10A, KRT80, TRBV7-7, RP11-432M8.8, FSCB, OR5AW1P, DHFRP1, PRDM13, AC009238.8, AC104389.32, FAT2, CTB-161J7.2,
RP1-179P9.3, TRBV17, CLDN1, PRAMEF8, SNRPD2P2, RP11-69L16.6, SLC48A1, SLC6A15, GNG5B, AC090774.2, GRIN2B, SSU72L6, FGF18, PDCL2, TARDBPP1, TENT5D, SLC7A5, RP11-746M1.2, TRBV12-2, RP11-466C23.5, RGS7, LHX2, EPHA7, RP11-167P23.4, CTD-2535P7.2,
PRAMEF4, RP11-1079J22.1, RP11-1324A7.2, RP11-476J6.1, RP11-286B5.1, RP11-702C7.2, GPR45, RP11-554D14.5, RP11-12D5.3, RP11-419C19.1, RP11-9G10.1, ACTN4, SELENOV, RP11-123C21.1, NDUFB4P9, SLC38A8, RP11-547M24.1, AKAP8P1, RP4-663N10.2, RP11-560I19.2, HIGD1AP15, RP11-252I13.1, MBD3L4, CTC-534B23.1, SSX2B,
NKX2-4, OVOL3, ZNF619P1, MAGEA3, ALPK2, PPP4R3C, WFDC10A, OR51M1, RP11-548K12.10, RP11-735A19.2, TRBV12-5, TEX36, AC000362.1, GAL3ST3, OR2G6, RP11-188I24.1, WFDC13, CALHM4, TRBV12-1, GRID2, OR2T34, ANKRD1, AC006262.11, OR51B8P, EMX1,
EPCIP, HMGN3P1, SCGB1C2, CDH2, PRAMEF7, RPL31P61, ZIC2, COL11A1, RP11-536C10.26, AC079741.2, RP5-1158E12.2, RP11-1113L8.6, LGALS14, RNASEH1P2, LL0XNC01-138C3.2, ST13P14, CPNE4, OR10A3, ZIC5, PLK2, VIT, OR2W3, RP11-50D9.4, OR11N1P, TRIM43B,
YWHAEP1, RP11-680E19.2, VN1R28P, AC021876.4, HMGA1P7, RASSF8, SIGLEC30P, RP11-321E2.10, TRIM48, BP-2171C21.5, RPSAP44, RDH8, ZIC4, PODXL, ZFP64P1, RP5-862P8.3, PRAMEF14, ABCA4, CPA4, TRBV7-8, OR2T32P, ZIC1, PIGCP2, AC009517.2, NMU,
CES5AP1, CTD-2311B13.10, AC004006.2, RP11-561N12.2, RP11-731C17.1, PCDHGC4, RP11-480D4.4, ATP6V1E1P1, CTD-2515C13.1, SNRPBP1, YPEL5P1, CSE1L, SERPINB12, YBX1, LSM12P1, C13orf42, KLF18, ALDH3A1, RP11-520B13.8, APLP1, UCHL1, PSMC1P4, DLX4, RP5-1163L11.2, CAPNS1,
TRIP13, RP11-305F5.2, ISL1, GSTA8P, RP11-689E3.2, MAGEA6, UQCRBP2, TENM2, CDK15, USP17L13, CRLS1, OR5P1P, TAS2R40, RPL12P29, PCDHAC2, TRIM49B, ERBB4, RP11-198M15.1, POM121L2, TMOD1, TNS4, RPS15AP18, ATP6V0E1P3, RP11-241F15.5, ECH1
